Organism: Homo sapiens
Source: Harmonizome dataset Roadmap Epigenomics Histone Modification Site Profiles (part 1 of 2)
Set type: histone modification site profile
Association: gene-histone modification site profile associations by modification of histone near gene in cell or tissue
Measurement: histone DNA-binding by ChIP-seq

Genes (4239):
AAMDC AAR2 AARSD1 AASDH AASDHPPT AASS ABCA11P ABCA12 ABCA8 ABCB7 ABCC1 ABCC10 ABCD1 ABCD4 ABCE1 ABCG1 ABCG2 ABHD1 ABHD10 ABHD11 ABHD13 ABHD17B ABHD17C ABHD6 ABI3
ABITRAM ABL1 ABL2 ABRACL ABRAXAS1 ABTB1 ACACA ACAD11 ACAD9 ACADM ACADVL ACBD3 ACCS ACER3 ACO2 ACOT13 ACOT8 ACOX1 ACOX2 ACP2 ACP3 ACSM3 ACTG2 ACTR10 ACTR3B
ACTR5 ACVR2A ACVRL1 ACY1 ACYP2 ADAM19 ADAMTS3 ADAMTSL1 ADAMTSL5 ADAT2 ADCY6 ADCY9 ADGRL4 ADH6 ADIPOR1 ADK ADM2 ADO ADPRM ADPRS ADRB2 ADSL AFAP1 AFF1 AFG1L
AFG3L1P AFG3L2 AGAP11 AGBL2 AGBL3 AGGF1 AGK AGL AGO4 AGPS AGT AHCYL2 AHR AHSA1 AIDA AIFM1 AIG1 AIP AK2 AK3 AK8 AK9 AKAP10 AKAP8L AKAP9
AKIP1 AKIRIN1 AKR1A1 AKR1B10 AKR7A2 AKT1S1 AKT2 ALDH2 ALDH9A1 ALDOA ALG13 ALG14 ALG2 ALG3 ALG5 ALG6 ALG8 ALKBH1 ALKBH4 ALKBH8 ALPK1 AMACR AMER1 AMN1 AMOT
ANAPC10 ANAPC16 ANAPC7 ANGEL2 ANKIB1 ANKMY2 ANKRA2 ANKRD1 ANKRD13C ANKRD13C-DT ANKRD13D ANKRD16 ANKRD17 ANKRD31 ANKRD36 ANKRD36B ANKRD40 ANKRD42 ANKRD44 ANKRD9 ANO10 ANO6 ANTXR1 ANXA2 ANXA4
AOPEP AOX1 AP1AR AP1B1 AP1M1 AP2A1 AP2M1 AP3B1 AP3M1 AP3S1 AP5M1 AP5Z1 APBB1 APBB2 APBB3 APEH APEX1 APH1B API5 APLP2 APMAP APOBEC3F APOD APOE APOL1
APOL6 APOM APOOL APPL1 APPL2 APRT AQP3 ARAF ARAP1 ARAP3 ARB2A ARCN1 ARF4 ARF6 ARFGEF1 ARFGEF2 ARFIP1 ARFIP2 ARHGAP1 ARHGAP11A ARHGAP12 ARHGAP23 ARHGAP25 ARHGAP42 ARHGAP5
ARHGAP5-AS1 ARHGAP9 ARHGEF10 ARHGEF18 ARHGEF28 ARHGEF37 ARHGEF6 ARID4A ARID5B ARIH1 ARIH2 ARK2N ARL1 ARL14EP ARL15 ARL2 ARL2-SNX15 ARL2BP ARL4A ARL5A ARL5B ARL6 ARL6IP6 ARL8A ARMC6
ARMC8 ARMCX3 ARMCX4 ARMCX5-GPRASP2 ARMH1 ARMH3 ARPC1A ARPC1B ARPC2 ARPC3 ARPC4 ARPC4-TTLL3 ARPIN ARPIN-AP3S2 ARPP19 ARRDC1-AS1 ARRDC2 ARSJ ARSL ART5 AS3MT ASAH2B ASB1 ASB16 ASB16-AS1
ASB3 ASB8 ASCC2 ASCC3 ASH1L ASH2L ASPHD2 ASTE1 ASXL2 ASXL3 ATAD1 ATAD2B ATE1 ATF1 ATF2 ATG10 ATG101 ATG12 ATG13 ATG14 ATG16L2 ATG3 ATG4C ATG5 ATG7
ATIC ATL2 ATOX1 ATP11A ATP11C ATP1A1-AS1 ATP23 ATP5F1B ATP5F1C ATP5IF1 ATP5MC2 ATP5MC3 ATP5ME ATP5MF ATP5MF-PTCD1 ATP5MK ATP5PF ATP6AP1 ATP6V0A1 ATP6V0D1 ATP6V1C1 ATP6V1D ATP6V1E1 ATP6V1G1 ATP6V1H
ATP8A1 ATP8B3 ATP9B ATPAF1 ATPSCKMT ATRAID ATRN ATRX ATXN1L ATXN3 ATXN7L1 ATXN7L2 AVL9 AVPI1 AXDND1 AZIN1 B2M B3GNT1 B3GNT9 BANF1 BATF2 BBLN BBOX1 BBS2 BBS4
BBS5 BBS9 BCAP29 BCAP31 BCAS2 BCCIP BCDIN3D BCKDK BCL2A1 BCL2L12 BCL9 BCLAF1 BCO2 BCRP3 BDNF-AS BDP1 BEST1 BET1 BHLHE41 BIN3 BLMH BLOC1S2 BLOC1S5 BLOC1S5-TXNDC5 BLTP3A
BMP2K BMPER BMPR2 BMS1 BMS1P4 BNIP3 BOD1L1 BOLA3 BOLA3-DT BORCS5 BORCS7 BORCS7-ASMT BORCS8 BORCS8-MEF2B BPHL BPNT1 BPNT2 BPTF BRAF BRAT1 BRCA2 BRCC3 BRD4 BRD7P3 BRD8
BRF2 BRK1 BRMS1L BROX BRPF1 BRPF3 BRWD1 BSCL2 BSDC1 BST1 BTAF1 BTBD10 BTBD7 BTBD9 BTD BTF3 BTF3L4 BTG2 BTN2A3P BUD13 BUD23 BUD31 BZW2 C11ORF48 C11orf52
C11orf58 C11orf91 C12orf43 C12orf57 C12orf60 C14orf119 C14orf93 C15orf40 C16orf46 C16orf95 C17orf100 C17orf67 C18ORF21 C19orf25 C19orf38 C19orf48P C1D C1GALT1 C1GALT1C1 C1orf52 C1orf53 C1orf74 C1QTNF6 C1R C1RL
C1S C22orf15 C22orf23 C2CD5 C2orf42 C2orf68 C3AR1 C3orf38 C3orf62 C5orf15 C5orf34 C5orf46 C6orf52 C6orf89 C7 C7orf25 C8orf33 C8orf48 C8orf82 C9orf163 C9orf40 C9orf43 C9orf50 CA11 CA12
CA13 CA14 CA5BP1 CAAP1 CABLES1 CACNA1A CAGE1 CALCOCO1 CALCRL CALU CAMK1 CAMK2G CAMKMT CAMSAP2 CAND2 CANT1 CANX CAPG CAPN15 CAPN5 CAPN7 CAPRIN2 CAPZA1 CAPZB CARD16
CARD8 CARD8-AS1 CARF CASC3 CASP12 CASP2 CAST CATSPER2P1 CAVIN3 CBFA2T2 CBFB CBL CBLL1 CBX3 CBX6 CBX8 CBY1 CCAR1 CCDC102A CCDC12 CCDC121 CCDC122 CCDC124 CCDC134 CCDC14
CCDC15 CCDC157 CCDC169 CCDC169-SOHLH2 CCDC174 CCDC22 CCDC28A CCDC28B CCDC34 CCDC38 CCDC43 CCDC51 CCDC59 CCDC6 CCDC66 CCDC7 CCDC77 CCDC82 CCDC83 CCDC97 CCDC9B CCL20 CCN2 CCNC CCNI
CCNJL CCNL1 CCNL2 CCNT1 CCNT2 CCNYL1 CCRL2 CCSER2 CCT4 CCT5 CCT6A CCT6A2P CCT6A3P CCT6B CCT7 CCT8 CCZ1B CD151 CD164 CD2BP2 CD46 CD63 CD99P1 CDADC1 CDAN1
CDC14A CDC26 CDC40 CDC42EP5 CDC42SE2 CDC5L CDCA5 CDHR4 CDIN1 CDIPT CDK13 CDK19 CDK20 CDK2AP1 CDK5RAP1 CDK5RAP3 CDK8 CDKAL1 CDKL3 CDNF CDO1 CDON CDPF1 CEBPZ CENATAC
CENPBD1P CENPC CENPH CENPK CENPL CENPO CENPP CEP104 CEP126 CEP162 CEP192 CEP350 CEP41 CEP44 CEP57 CEP57L1 CEP76 CEP78 CEP83 CEP85 CEP95 CERS4 CERS5 CETN3 CFAP119
CFAP298 CFAP300 CFAP418 CFAP68 CFAP69 CFDP1 CFH CFL1P1 CGGBP1 CHAC2 CHCHD1 CHCHD10 CHCHD5 CHD8 CHD9 CHFR CHI3L1 CHIC1 CHM CHMP2B CHMP3 CHMP6 CHORDC1 CHPT1 CHRAC1
CHRNB1 CHST14 CHUK CHURC1 CHURC1-FNTB CIAO2A CIB1 CIMAP3 CIMIP6 CIP2A CIPC CIRSR CISD2 CISD3 CLASP1 CLASRP CLCA2 CLCC1 CLCN4 CLCN7 CLDN12 CLDND1 CLEC2B CLEC3B CLEC9A
CLGN CLHC1 CLIP2 CLIP3 CLK2 CLLU1 CLN3 CLNS1A CLOCK CLPX CLTC CLTCL1 CMC1 CMC4 CMSS1 CMTR1 CMTR2 CNBP CNIH1 CNNM4 CNOT1 CNOT11 CNOT6L CNOT9 CNP
CNTD1 COA1 COA3 COA4 COA7 COG3 COG5 COG6 COG7 COIL COL11A1 COL27A1 COL4A5 COL4A6 COL6A4P1 COMMD1 COMMD10 COMMD3 COMMD3-BMI1 COMMD4 COMMD6 COP1 COPB1 COPB2 COPG1
COPG2 COPS2 COPS3 COPS7A COPS7B COPS8 COPZ1 COQ3 COQ4 COQ5 CORO1B CORO1C COX10 COX11 COX16 COX17 COX19 COX20 COX5A COX7A2 COX7A2L COX7B COX7C COXFA4 CPA6
CPAP CPEB3 CPEB4 CPLANE2 CPOX CPPED1 CPQ CPSF2 CPSF6 CPSF7 CPT1C CPZ CREBZF CRK CRKL CRLF3 CROCCP3 CRYBG1 CRYL1 CRYZ CS CSDE1 CSF1 CSNK1G1 CSNK1G3
CSNK2A1 CSPG4 CSRP2 CST3 CSTF2T CSTPP1 CTC1 CTDNEP1 CTDP1 CTDSP1 CTDSPL CTDSPL2 CTH CTNNA1 CTR9 CTSA CTSO CTXN1 CUL2 CUL9 CUTA CUTC CWC15 CWC25 CXCL2
CXCL3 CXCR6 CXorf38 CYB5A CYB5R1 CYB5R2 CYB5R3 CYBA CYBC1 CYFIP1 CYP27A1 CYP4V2 CYP51A1 CYREN CYSTM1 CYTH2 CYTL1 CZIB D2HGDH DAB2IP DAD1 DAGLB DAP3 DARS2 DBF4B
DBI DBNL DBR1 DBT DCAF10 DCAF11 DCAF12 DCAF6 DCAKD DCBLD2 DCHS1 DCK DCN DCTN5 DDB1 DDHD2 DDI2 DDX1 DDX19A DDX19B DDX20 DDX27 DDX31 DDX39A DDX41
DDX42 DDX50 DDX52 DDX59 DDX6 DDX60 DECR1 DEDD DEDD2 DEK DELE1 DEMA1 DENND2B DENND6B DENR DEPDC1B DEPDC7 DERA DERL2 DES DESI1 DET1 DFFB DGCR2 DGCR6
DGKA DGKD DGKH DGUOK DHDDS DHFR2 DHRS12 DHRS4 DHX30 DHX36 DHX58 DHX8 DICER1 DICER1-AS1 DIDO1 DIMT1 DIP2C-AS1 DIPK1A DIRAS3 DIS3L2 DISC1 DISP1 DKFZP434A062 DLD DLEU2
DLG4 DLG5 DMAC1 DMAC2L DMAP1 DMPK DNA2 DNAAF10 DNAAF11 DNAAF9 DNAH7 DNAI4 DNAI7 DNAJA2 DNAJA3 DNAJB1 DNAJB2 DNAJB4 DNAJB6 DNAJB9 DNAJC12 DNAJC15 DNAJC17 DNAJC18 DNAJC25
DNAJC25-GNG10 DNAJC27 DNAJC27-AS1 DNAJC28 DNAJC3 DNAJC30 DNAJC7 DNAL1 DNALI1 DNM1L DNTTIP2 DOCK6 DOHH DORIP1 DOT1L DPAGT1 DPH1 DPH5 DPH6 DPM1 DPM3 DPY19L2P2 DPY19L3 DPY19L4 DPYD
DR1 DRAM2 DRG1 DSCC1 DSE DSP DTX3 DTX3L DUS2 DUS3L DUS4L DUSP11 DUSP12 DUSP16 DUSP22 DUSP3 DUSP7 DUT DXO DYNC1LI2 DYNC2I2 DYNLL1 DYNLL2 DYNLRB1 DYNLT1
DYNLT3 DZIP3 E2F4 EAF1 EAF2 EARS2 EBI3 ECE2 ECHDC1 ECI2 ECPAS EDC3 EDN1 EDRF1 EED EEF1AKMT1 EEF1AKMT2 EEF1AKMT3 EEF1B2 EEFSEC EFCAB13 EFCAB14 EFCAB6 EFCAB7 EFEMP2
EFHC2 EFNA1 EFR3A EFS EGF EGFEM1P EGLN1 EHHADH EHMT1 EI24 EIF1AD EIF2AK2 EIF2AK3 EIF2AK4 EIF2B2 EIF2B4 EIF2B5 EIF2D EIF2S2 EIF2S3 EIF3A EIF3B EIF3D EIF3E EIF3H
EIF3I EIF3J EIF3K EIF3L EIF3M EIF4A2 EIF4A3 EIF4E2 EIF4ENIF1 EIF4H EIF5 EIF6 ELAC1 ELMOD2 ELMOD3 ELOB ELOVL1 ELP1 ELP3 ELP5 EMC1 EMC2 EMC4 EML3 EML5
ENDOV ENG ENO4 ENOX1 ENPP1 ENTPD1 ENTPD3-AS1 ENTPD4 ENTPD6 EP300 EPB41L4A-AS1 EPC2 EPG5 EPHA4 EPHX2 EPM2A EPM2AIP1 EPRS1 EPS15 EPS8 ERAL1 ERAP1 ERBB2 ERCC3 ERCC4
ERCC6 ERCC6L2-AS1 ERGIC2 ERH ERI2 ERICH6 ERLEC1 ERLIN1 ERMAP ERMARD ERO1A ERP29 ERV3-1 ESD ESM1 ESPL1 ESYT1 ETF1 ETFA ETFRF1 ETNK2 ETV5 EVA1B EVA1C EWSR1
EXD2 EXO1 EXO5 EXOC1 EXOC2 EXOC3 EXOC3-AS1 EXOC5 EXOC7 EXOC8 EXOSC2 EXOSC4 EXOSC7 EXOSC9 EXTL3 EYA4 F2RL2 FAABTP FAF2 FAM114A2 FAM135A FAM138B FAM13B FAM151B FAM156A
FAM168A FAM168B FAM174A FAM174C FAM186A FAM199X FAM204A FAM218A FAM221B FAM222B FAM229B FAM234B FAM24B FAM24B-CUZD1 FAM53B FAM66C FAM86HP FAM89A FANCC FANCF FANCI FANCL FARS2 FARSB FASTKD2
FASTKD4 FASTKD5 FAU FAXDC2 FBL FBN1 FBN2 FBXL12 FBXL17 FBXL19-AS1 FBXL3 FBXL9P FBXO11 FBXO2 FBXO22 FBXO28 FBXO3 FBXO31 FBXO33 FBXO34 FBXO38 FBXO4 FBXO43 FBXO8 FBXW11
FBXW2 FBXW4 FCF1 FCHO2 FCHSD1 FCHSD2 FCRLA FCSK FDXACB1 FDXR FECH FEN1 FERMT2 FERRY3 FGD6 FGF1 FGF2 FIBIN FIGN FILIP1 FIP1L1 FKBP10 FKBP14 FKBP8 FKBP9
FKBPL FKRP FKTN FLCN FLJ13224 FLJ30679 FLJ37035 FLJ42393 FLNC FLT3LG FLVCR1 FLVCR1-DT FMC1 FMO5 FN3KRP FNBP1L FNBP4 FNIP1 FNIP2 FNTA FOS FOXN3 FOXO3 FOXO4 FOXRED1
FPGT FPGT-TNNI3K FRA10AC1 FRG1 FRG1BP FRK FRY FRZB FSAF1 FTSJ3 FUBP1 FUBP3 FUCA2 FUNDC1 FUS FUT5 FUZ FXR1 FXYD1 FXYD5 FYRD1 FZD2 G6PD GAA GAB1
GABARAP GADD45A GADD45GIP1 GALK2 GALNT11 GALNT7 GAPVD1 GAR1 GART GAS2L1 GAS2L3 GAS5 GATAD2B GATB GATC GATD3 GBA2 GBF1 GCN1 GCNT2 GDI2 GEMIN4 GEMIN7 GEMIN8 GEN1
GFOD2 GFPT1 GFUS GGCT GGCX GGPS1 GHDC GID8 GIN1 GLA GLB1 GLB1L GLG1 GLIPR1 GLIPR1L1 GLIPR2 GLMN GLMP GLRB GLRX3 GM2A GMCL1 GMDS GMEB1 GMEB2
GMFB GMPPA GNAI1 GNAQ GNB1L GNB4 GNE GNG5 GNL2 GNL3L GNPAT GNPNAT1 GNPTAB GNRHR2 GNS GOLGA2 GOLGA3 GOLGA7 GOLIM4 GOLM2 GOLPH3 GOLPH3L GOPC GORASP1 GOSR1
GOSR2 GPALPP1 GPAM GPATCH2 GPATCH3 GPATCH8 GPC4 GPD1L GPHRA GPN1 GPN2 GPN3 GPR157 GPR161 GPR180 GPR19 GPR20 GPR63 GPRASP3 GPSM1 GRAMD1A GRIK2 GRIPAP1 GRK6 GRPEL2
GSDMD GSPT2 GSTK1 GSTM2 GSTM4 GTF2B GTF2E1 GTF2E2 GTF2F1 GTF2F2 GTF2H1 GTF2H2C GTF2H2C_2 GTF2H5 GTF2IRD1 GTF3C3 GTF3C4 GTF3C6 GTPBP8 GUF1 GUSB GXYLT1 H2AC14 H2AC16 H2AC20
H2AC6 H2AC8 H2AZ1 H2BC10 H2BC14 H2BC18 H2BC21 H2BC4 H2BC5 H2BC6 H2BC8 H2BC9 H3-3A H3P6 H4C8 H6PD HACD2 HACD3 HACD4 HACL1 HADHA HADHB HAP1 HAPSTR1 HARBI1
HARS1 HARS2 HAS2 HAUS6 HAX1 HBBP1 HBD HBP1 HBS1L HCFC1 HCFC2 HCG11 HDAC1 HDAC2 HDAC5 HDAC6 HDAC7 HDAC8 HDGFL3 HDHD2 HDHD5-AS1 HDLBP HDX HEATR1 HEATR5A
HEBP1 HEBP2 HECTD1 HECTD2 HELB HELLS HELQ HELZ HELZ2 HENMT1 HEPACAM HERC1 HERC3 HES4 HEXA HEXA-AS1 HHIPL1 HHIPL2 HIBADH HIGD2A HIGD2B HIP1R HIPK1 HIRA HIRIP3
HLTF HMBOX1 HMCN1 HMGA1P7 HMGCL HMGCR HMGN1 HMOX2 HNMT HNRNPA0 HNRNPA1L2 HNRNPA2B1 HNRNPA3 HNRNPC HNRNPD HNRNPDL HNRNPH1 HNRNPH2 HNRNPH3 HNRNPL HNRNPUL2 HNRNPUL2-BSCL2 HOMEZ HOXA7 HPDL
HPS1 HPS3 HPS4 HPS5 HS1BP3 HS2ST1 HSD17B10 HSD17B11 HSD17B14 HSD17B4 HSDL2 HSP90AA1 HSP90AB1 HSP90B1 HSPA13 HSPA14 HSPA4 HSPA9 HSPB2 HSPB2-C11orf52 HSPB6 HSPB7 HSPBP1 HSPD1 HSPE1
HSPE1-MOB4 HTATSF1 HTR1D HTR7P1 HTRA3 HTRA4 HTT HTT-AS HYAL3 HYCC2 HYI HYPK IARS1 IBTK ICAM1 ICAM4 ICE1 ICE2 ID3 IDH3A IDH3B IDH3G IDNK IER5 IFFO2
IFI27L2 IFI35 IFI44 IFI44L IFI6 IFIH1 IFIT1 IFNAR1 IFNGR2 IFT172 IFT22 IFT52 IFT70A IFT70B IFT74 IFT88 IGF2BP3 IGFBP7 IGHMBP2 IKBIP IKBKG IKZF4 IL13RA1 IL1B IL1R1
IL1RAPL1 IL32 IL4I1 ILF3 ILRUN IMPA1 IMPA2 IMPACT INAVA ING2 ING3 INKA2 INO80 INO80D INO80E INPP4A INPP5F INTS14 INTS3 INTS4 INTS6 IPMK IPO13 IPO5 IPPK
IQCB1 IQUB IRAK1 IRAK1BP1 IRAK2 IRAK3 IRAK4 IREB2 IRF6 IRF7 IRF9 IRS2 ISCA1 ISCU ISL2 ISLR ISOC1 IST1 ISYNA1 ITFG1 ITFG2 ITGB1 ITGB3BP ITPA ITPK1
ITPR2 ITSN2 IWS1 IZUMO1R JAK2 JAK3 JARID2 JMJD4 JMJD6 JOSD1 JOSD2 JPX JRKL JUN KANSL2 KAT5 KAT6A KATNAL1 KBTBD2 KBTBD3 KBTBD4 KBTBD6 KBTBD7 KCNAB3 KCNG1
KCNH2 KCNJ2 KCNK6 KCNQ1OT1 KCNT2 KCTD13 KCTD14 KCTD15 KCTD18 KCTD2 KCTD20 KCTD5 KCTD6 KDELR3 KDM1A KDM1B KDM2A KDM4A KDM4D KDM5A KDM6A KDSR KHDC4 KHDRBS1 KIAA0232
KIAA0513 KIAA0586 KIAA1191 KIAA1328 KIAA1614 KICS2 KIF13B KIF17 KIF18A KIF20A KIF3C KIF9 KIN KLC1 KLC4 KLF2 KLHDC2 KLHDC3 KLHDC4 KLHL11 KLHL12 KLHL18 KLHL20 KLHL22 KLHL3
KLHL8 KLLN KLRD1 KMO KMT2A KMT2C KMT2E KNDC1 KNL1 KNOP1 KPNA2 KPNA4 KPNA5 KPNB1 KPTN KRABD4 KRAS KRCC1 KRIT1 KRR1 KRT10-AS1 KRT8 KRTCAP2 KTN1 KTN1-AS1
KXD1 KYAT1 KYAT3 L2HGDH L3MBTL2 LACC1 LAMA2 LAMB2 LAMC1 LAMTOR2 LAMTOR3 LAMTOR4 LAMTOR5 LANCL1 LANCL2 LARP7 LARS2 LATS1 LBX2 LCA5 LCMT2 LCOR LDAF1 LDAH LDB1
LDHC LDOC1 LEKR1 LEMD2 LENG1 LENG8 LEO1 LEPROTL1 LETM2 LETMD1 LGALS1 LIG1 LIG4 LIMD1 LIN7C LINC00028 LINC00102 LINC00115 LINC00161 LINC00235 LINC00339 LINC00467 LINC00473 LINC00486 LINC00526
LINC00612 LINC01465 LINC01547 LINC02694 LINC02880 LINC02915 LIPT1 LLGL1 LLPH LMAN1 LMAN2 LMAN2L LMF2 LMNTD1 LMO7 LNPEP LOC100128164 LOC100129917 LOC100130451 LOC100130691 LOC100130950 LOC100130992 LOC100131496 LOC100131564 LOC100131655
LOC100133315 LOC100134868 LOC100268168 LOC100270746 LOC100270804 LOC100272217 LOC100287015 LOC100287632 LOC100288842 LOC100288846 LOC100288974 LOC100289361 LOC100289495 LOC100294362 LOC100505549 LOC100505715 LOC100506083 LOC100506178 LOC100506207 LOC100506713 LOC100506746 LOC100507462 LOC100507564 LOC145474 LOC148413
LOC257396 LOC284023 LOC284080 LOC284648 LOC285626 LOC285740 LOC339803 LOC339874 LOC375196 LOC399815 LOC441242 LOC642361 LOC644838 LOC645434 LOC646999 LOC648987 LOC654342 LOC728613 LOC728743 LOC728819 LOC729506 LOC729950 LOC730102 LOC91450 LOH12CR2
LONP2 LOXL3 LPCAT3 LPCAT4 LRATD2 LRBA LRCH2 LRIF1 LRIG2 LRP10 LRP12 LRPPRC LRRC1 LRRC23 LRRC40 LRRC42 LRRC49 LRRC58 LRRC75B LRRC8A LRRTM2 LRSAM1 LRWD1 LSG1 LSM1
LSM10 LTBP3 LTBR LTV1 LUC7L3 LUZP2 LUZP6 LVRN LY6E LY6E-DT LY6K LY6S-AS1 LY96 LYPLA2 LYPLAL1 LYRM1 LYRM2 LYRM4 LYSMD1 LYSMD3 LYSMD4 LYVE1 LZIC LZTR1 M6PR
MADD MAGED1 MAGEH1 MAGI1 MAGOH MAGOHB MAK16 MALSU1 MAN1A2 MAN2B2 MANBAL MANEA MANF MAP1S MAP2K3 MAP2K5 MAP2K7 MAP3K10 MAP3K13 MAP9 MAPDA MAPK1 MAPK14 MAPK3 MAPK8IP3
MAPKAP1 MAPKAPK5 MAPRE1 MARCHF5 MARCHF6 MARCHF7 MARK3 MARK4 MARVELD1 MAT2A MATN3 MAU2 MAVS MBD5 MBOAT1 MBOAT2 MBTPS1 MCC MCCC1 MCCC2 MCEE MCMDC2 MCPH1 MCRIP1 MCRS1
MCTS1 MDH1B MDP1 ME1 ME2 MEA1 MEAF6 MED1 MED11 MED12 MED13 MED13L MED14 MED16 MED17 MED18 MED22 MED28 MED29 MED31 MED6 MED7 MED8 MEF2A MEIG1
MEMO1 MEPE METAP1 METAP1D METAP2 METTL1 METTL13 METTL14 METTL16 METTL17 METTL18 METTL22 METTL23 METTL25 METTL25B METTL2B METTL6 METTL9 MEX3B MFAP3 MFAP4 MFSD1 MFSD12 MFSD2B MFSD6
MGAT1 MGC15885 MGC72080 MGMT MGP MIA3 MIB1 MIB2 MICAL2 MICALL1 MICOS10 MICOS10-NBL1 MICU2 MICU3 MIEN1 MIER1 MIGA1 MIMS1 MINDY3 MINDY4 MIOS MIR1234 MIR1245A MIR1245B MIR1262
MIR1281 MIR1470 MIR1538 MIR155HG MIR199B MIR2110 MIR214 MIR23A MIR2682 MIR27A MIR30B MIR3148 MIR3153 MIR3154 MIR3173 MIR3184 MIR320A MIR320C2 MIR3652 MIR365A MIR3661 MIR3928 MIR3936HG MIR3973 MIR3975
MIR3978 MIR423 MIR4289 MIR4423 MIR4442 MIR4472-2 MIR4519 MIR4523 MIR4738 MIR4741 MIR4754 MIR4767 MIR4768 MIR484 MIR554 MIR564 MIR611 MIR632 MIR636 MIR718 MIR933 MIR942 MIRLET7I MIS18BP1 MISO1
MLH1 MLKL MLLT3 MMAA MOCS1 MOCS2 MOCS3 MON1B MON2 MOSMO MOV10 MPDU1 MPHOSPH10 MPHOSPH6 MPHOSPH8 MPI MPLKIP MPP3 MPPE1 MPZL3 MRGPRF MRI1 MRNIP MROH2B MROH8
MRPL1 MRPL13 MRPL14 MRPL15 MRPL19 MRPL2 MRPL21 MRPL22 MRPL3 MRPL32 MRPL35 MRPL42 MRPL43 MRPL44 MRPL45P2 MRPL46 MRPL47 MRPL49 MRPL50 MRPL51 MRPL58 MRPL9 MRPS11 MRPS12 MRPS14
MRPS15 MRPS16 MRPS18A MRPS21 MRPS22 MRPS28 MRPS30 MRPS31 MRPS33 MRPS35 MRPS5 MRPS6 MRPS7 MRPS9 MRRF MRS2 MRTFB MRTO4 MSANTD2 MSL2 MSL3B MSRA MSRB3 MTA3 MTAP

Gene set: H3K18ac_IMR90
